Organism: Sus scrofa
Source: Gene Ontology annotations
Aspect: molecular function
Evidence codes: IEA electronic annotation

Genes annotated directly (2):
- PROX1 (prospero homeobox 1): enables, IEA
- RXRA (retinoid X receptor alpha): enables, IEA

GO term: DNA binding domain binding
Binding to a protein's DNA binding domain (DBD).
Identifier: GO:0050692
Synonyms: DBD binding
Parent terms: is a protein domain specific binding
